response to yeast (GO:0001878)
Rattus norvegicus, miEAA, GO Annotations indirect mature

microRNAs (1):
- rno-miR-195-5p
